# autosomal dominant limb-girdle muscular dystrophy type 1

Organism: Danio rerio
Source: Alliance of Genome Resources disease annotations
Evidence codes: IEA electronic annotation

An autosomal dominant limb-girdle muscular dystrophy that has material basis in heterozygous mutation in the DNAJB6 gene on chromosome 7q36.

Associated genes (8):
- dnajb13 (DnaJ heat shock protein family (Hsp40) member B13): implicated via orthology, IEA based on SIS1 (Sce)
- dnajb1a (DnaJ heat shock protein family (Hsp40) member B1a): implicated via orthology, IEA based on SIS1 (Sce)
- dnajb1b (DnaJ heat shock protein family (Hsp40) member B1b): implicated via orthology, IEA based on SIS1 (Sce)
- dnajb2 (DnaJ heat shock protein family (Hsp40) member B2): implicated via orthology, IEA based on mrj (Dme)
- dnajb4 (DnaJ heat shock protein family (Hsp40) member B4): implicated via orthology, IEA based on SIS1 (Sce)
- dnajb5 (DnaJ heat shock protein family (Hsp40) member B5): implicated via orthology, IEA based on SIS1 (Sce)
- dnajb6a (DnaJ heat shock protein family (Hsp40) member B6a): implicated via orthology, IEA based on DNAJB6 (Hsa), mrj (Dme)
- dnajb6b (DnaJ heat shock protein family (Hsp40) member B6b): implicated via orthology, IEA based on DNAJB6 (Hsa), mrj (Dme)

Identifier: DOID:0110305
Synonyms: autosomal dominant limb-girdle muscular dystrophy 1; AUTOSOMAL DOMINANT LIMB-GIRDLE MUSCULAR DYSTROPHY TYPE 1D (DNAJB6); autosomal dominant limb-girdle muscular dystrophy type 1E; LGMD1D; LGMD1E; LGMDD1
Parent terms: is a autosomal dominant limb-girdle muscular dystrophy
